# branchiomotor neuron

Organism: Danio rerio
Source: FishEnrichr library Phenotype GeneRIF Predicted zscore
Set type: genes predicted for the term from their co-expression with genes already linked to it

Genes (104):
vangl2, chd7, tjp3, pak4, apela, gspt1l, fbl, acvr2ba, ddx46, ctcf, crk, cers2b, fzd7b, hdac1, rarab, lamb1a, ptch2, rad21a, ajuba, epb41l5, ctnna1, igf2bp1, nucleolin, axin1, ttk,
dag1, greb1, tnpo2a, stm, rbmx, metap2b, cdh1, racgap1, akt2, dld, cdc25b, rrm2, sae1, tdgf1, rbpja, heatr1, hcfc1a, elavl1a, irag2, pwp2h, nipblb, bptf, scrib, ctbp1, mych,
mtrex, arf1, wnt8a, znf574, snu13b, has2, smarca4a, pnn, ssrp1a, fzd7a, cdt1, sall4, dtl, dock1, cdc6, ryk, cyp26a1, ctnnb2, sox11b, rac1a, snai1a, fgfr1a, dvl2, ezh2, esco2,
uhrf1, aspm, bms1, ror2, smarcc1a, alcamb, acvr1l, ccnd1, gpc4, tbx16, lama1, lfng, smad5, ddx39ab, ncapd2, pou5f3, panx1a, pard6gb, akap12b, gli2b, grhl3, smo, nanog, lft1, med24,
dkc1, ncaph, actl6a, etv4
